Phenotype: sensitive to cycloheximide (part 1 of 3)
Species: Schizosaccharomyces pombe
Database: PomBase single-locus phenotype annotations
Description: A phenotype observed in the vegetative growth phase of the life cycle in which cells show increased sensitivity to cycloheximide. Cells stop growing (and may die) at a concentration of cycloheximide that allows wild type cells to grow.
Identifier: FYPO:0000104
Synonyms: hypersensitive to cycloheximide; sensitive to cycloheximide during vegetative growth
Parent terms: is a increased sensitivity to chemical during vegetative growth

Genes whose perturbation gives this phenotype (1211):
- abo1: abo1delta (deletion, cell growth assay) PMID:37787768
- abz2 (4-amino-4-deoxychorismate lyase): abz2delta (deletion, cell growth assay) PMID:37787768
- aca1: aca1delta (deletion, cell growth assay) PMID:37787768
- acb1: acb1delta (deletion, cell growth assay) PMID:37787768
- ace2: ace2delta (deletion, cell growth assay) PMID:37787768
- acp1: acp1delta (deletion, cell growth assay) PMID:37787768
- acp2: acp2delta (deletion, cell growth assay) PMID:37787768
- ada2: ada2delta (deletion, cell growth assay) PMID:37787768
- ade10: ade10delta (deletion, cell growth assay) PMID:37787768
- ade2: ade2delta (deletion, cell growth assay) PMID:37787768
- ade3: ade3delta (deletion, cell growth assay) PMID:37787768
- ade4: ade4delta (deletion, cell growth assay) PMID:37787768
- ade7: ade7delta (deletion, cell growth assay) PMID:37787768
- ade8: ade8delta (deletion, cell growth assay) PMID:37787768
- adg1: adg1delta (deletion, cell growth assay) PMID:37787768
- adh1: adh1delta (deletion, cell growth assay) PMID:37787768
- agl1 (maltose alpha-glucosidase Agl1): agl1delta (deletion, cell growth assay) PMID:37787768
- agn1: agn1delta (deletion, cell growth assay) PMID:37787768
- ago1: ago1delta (deletion, cell growth assay) PMID:37787768
- ahk1: ahk1delta (deletion, cell growth assay) PMID:37787768
- aif1: aif1delta (deletion, cell growth assay) PMID:37787768
- aim21: aim21delta (deletion, cell growth assay) PMID:37787768
- aim22: aim22delta (deletion, cell growth assay) PMID:37787768
- aim41: aim41delta (deletion, cell growth assay) PMID:37787768
- air1: air1delta (deletion, cell growth assay) PMID:37787768
- akr1 (palmitoyltransferase Akr1): akr1delta (deletion, cell growth assay) PMID:37787768
- alg10 (dolichyl-phosphate-glucose--glycolipid alpha-glucosyltransferase Alg10): alg10delta (deletion, cell growth assay) PMID:37787768
- alg12: alg12delta (deletion, cell growth assay) PMID:37787768
- alg14: alg14delta (deletion, cell growth assay) PMID:37787768
- alg3: alg3delta (deletion, cell growth assay) PMID:37787768
- alg5: alg5delta (deletion, cell growth assay) PMID:37787768
- alg6: alg6delta (deletion, cell growth assay) PMID:37787768
- alg8: alg8delta (deletion, cell growth assay) PMID:37787768
- alg9: alg9delta (deletion, cell growth assay) PMID:37787768
- alm1: alm1delta (deletion, cell growth assay) PMID:37787768
- alp14: alp14delta (deletion, cell growth assay) PMID:37787768
- alp31: alp31delta (deletion, cell growth assay) PMID:37787768
- alp7: alp7delta (deletion, cell growth assay) PMID:37787768
- aly1: aly1delta (deletion, cell growth assay) PMID:37787768
- aly2: aly2delta (deletion, cell growth assay) PMID:37787768
- aly3: aly3delta (deletion, cell growth assay) PMID:37787768
- amo1: amo1delta (deletion, cell growth assay) PMID:25375137; amo1delta (deletion, cell growth assay) PMID:37787768
- ams2: ams2delta (deletion, cell growth assay) PMID:25552606
- amt3: amt3delta (deletion, cell growth assay) PMID:37787768
- ani1: ani1delta (deletion, cell growth assay) PMID:37787768
- ani2: ani2delta (deletion, cell growth assay) PMID:37787768
- ank1 (ankyrin repeat-containing protein): ank1delta (deletion, cell growth assay) PMID:37787768
- ape2: ape2delta (deletion, cell growth assay) PMID:37787768
- apl1: apl1delta (deletion, cell growth assay) PMID:37787768
- apl2: apl2delta (deletion, cell growth assay) PMID:37787768
- apl3 (AP-2 adaptor complex subunit Alp3): apl3delta (deletion, cell growth assay) PMID:37787768
- apl4: apl4delta (deletion, cell growth assay) PMID:37787768
- apl5 (AP-3 adaptor complex subunit Apl5): apl5delta (deletion, cell growth assay) PMID:37787768
- apl6: apl6delta (deletion, cell growth assay) PMID:37787768
- apm3: apm3delta (deletion, cell growth assay) PMID:37787768
- apm4: apm4delta (deletion, cell growth assay) PMID:37787768
- apn2: apn2delta (deletion, cell growth assay) PMID:37787768
- aps2: aps2delta (deletion, cell growth assay) PMID:37787768
- aps3: aps3delta (deletion, cell growth assay) PMID:37787768
- arb1: arb1delta (deletion, cell growth assay) PMID:37787768
- arb2: arb2delta (deletion, cell growth assay) PMID:37787768
- are2: are2delta (deletion, cell growth assay) PMID:37787768
- arf6: arf6delta (deletion, cell growth assay) PMID:37787768
- arg1: arg1delta (deletion, cell growth assay) PMID:37787768
- arg11: arg11delta (deletion, cell growth assay) PMID:37787768
- arg41: arg41delta (deletion, cell growth assay) PMID:37787768
- arg6: arg6delta (deletion, cell growth assay) PMID:37787768
- arp42: arp42delta (deletion, cell growth assay) PMID:37787768
- arp5: arp5delta (deletion, cell growth assay) PMID:37787768
- arp6: arp6delta (deletion, cell growth assay) PMID:37787768
- arp8: arp8delta (deletion, cell growth assay) PMID:37787768
- arv1: arv1delta (deletion, cell growth assay) PMID:37787768
- asc1: asc1delta (deletion, cell growth assay) PMID:37787768
- ash2: ash2delta (deletion, cell growth assay) PMID:37787768
- ask1: ask1delta (deletion, cell growth assay) PMID:37787768
- asl1: asl1delta (deletion, cell growth assay) PMID:37787768
- asn2: asn2delta (deletion, cell growth assay) PMID:37787768
- asp1 (inositol hexakisphosphate kinase/inositol pyrophosphate synthase): asp1delta (deletion, cell growth assay) PMID:37787768
- atd1: atd1delta (deletion, cell growth assay) PMID:37787768
- atf1: atf1delta (deletion, cell growth assay) PMID:37787768
- atg11: atg11delta (deletion, cell growth assay) PMID:37787768
- atg14: atg14delta (deletion, cell growth assay) PMID:37787768
- atg16 (protein Atg16): atg16delta (deletion, cell growth assay) PMID:37787768
- atg17: atg17delta (deletion, cell growth assay) PMID:37787768
- atg2: atg2delta (deletion, cell growth assay) PMID:37787768
- atg24: atg24delta (deletion, cell growth assay) PMID:37787768
- atg7: atg7delta (deletion, cell growth assay) PMID:37787768
- atg9: atg9delta (deletion, cell growth assay) PMID:37787768
- atp11: atp11delta (deletion, cell growth assay) PMID:37787768
- atp12: atp12delta (deletion, cell growth assay) PMID:37787768
- atp16: atp16delta (deletion, cell growth assay) PMID:37787768
- atp17: atp17delta (deletion, cell growth assay) PMID:37787768
- atp2: atp2delta (deletion, cell growth assay) PMID:37787768
- atp25: atp25delta (deletion, cell growth assay) PMID:37787768
- atp3: atp3delta (deletion, cell growth assay) PMID:37787768
- atp7: atp7delta (deletion, cell growth assay) PMID:37787768
- aut12: mon1delta (deletion, cell growth assay) PMID:34984977
- bch1 (ChAPs family protein): bch1delta (deletion, cell growth assay) PMID:37787768
- bcs1: bcs1delta (deletion, cell growth assay) PMID:37787768
- bdc1: bdc1delta (deletion, cell growth assay) PMID:37787768
- bdf2: bdf2delta (deletion, cell growth assay) PMID:37787768
- bfr1: bfr1delta (deletion, cell growth assay) PMID:21340088; bfr1delta (deletion, cell growth assay) PMID:37787768; bfr1delta (deletion, cell growth assay) PMID:16849797; 1 more
- bgs4: bgs4delta (deletion, cell growth assay) PMID:37787768
- bit61: bit61delta (deletion, cell growth assay) PMID:37787768
- blt1: blt1delta (deletion, cell growth assay) PMID:37787768
- bor1: bor1delta (deletion, cell growth assay) PMID:37787768
- bot1: bot1delta (deletion, cell growth assay) PMID:37787768
- brl2: brl2delta (deletion, cell growth assay) PMID:37787768
- bst1: bst1delta (deletion, cell growth assay) PMID:37787768
- btb2: btb2delta (deletion, cell growth assay) PMID:37787768
- btf3: btf3delta (deletion, cell growth assay) PMID:37787768
- btn1: btn1delta (deletion, cell growth assay) PMID:37787768
- bud20: bud20delta (deletion, cell growth assay) PMID:37787768
- bud23 (S-adenosylmethionine-dependent methyltransferase): bud23delta (deletion, cell growth assay) PMID:37787768
- bud6: bud6delta (deletion, cell growth assay) PMID:37787768
- but2: but2delta (deletion, cell growth assay) PMID:37787768
- byr1: byr1delta (deletion, cell growth assay) PMID:15821139
- caa1: caa1delta (deletion, cell growth assay) PMID:37787768
- caf1: caf1delta (deletion, cell growth assay) PMID:25375137; caf1delta (deletion, cell growth assay) PMID:37787768
- caf16: caf16delta (deletion, cell growth assay) PMID:37787768
- caf5: caf5delta (deletion, cell growth assay) PMID:37787768; caf5delta (deletion, cell growth assay) PMID:22840777
- cao2: cao2delta (deletion, cell growth assay) PMID:37787768
- cay1: cay1delta (deletion, cell growth assay) PMID:37787768
- cbc3: cbc3delta (deletion, cell growth assay) PMID:37787768
- cbf11: cbf11delta (deletion, cell growth assay) PMID:37787768
- cch1: cch1delta (deletion, cell growth assay) PMID:37787768
- ccp1: ccp1delta (deletion, cell growth assay) PMID:37787768
- ccq1: ccq1delta (deletion, cell growth assay) PMID:37787768
- cdc73: cdc73delta (deletion, cell growth assay) PMID:37787768
- cdd1: cdd1delta (deletion, cell growth assay) PMID:37787768
- cdm1: cdm1delta (deletion, cell growth assay) PMID:37787768
- cds1: cds1delta (deletion, cell growth assay) PMID:15821139
- cdt2: cdt2delta (deletion, cell growth assay) PMID:37787768
- cfh1: cfh1delta (deletion, cell growth assay) PMID:37787768
- cfr1: cfr1delta (deletion, cell growth assay) PMID:37787768
- cgi121: cgi121delta (deletion, cell growth assay) PMID:37787768
- cgs2: cgs2delta (deletion, cell growth assay) PMID:37787768
- cho2: cho2delta (deletion, cell growth assay) PMID:37787768
- chr4: chr4delta (deletion, cell growth assay) PMID:37787768
- chz1: chz1delta (deletion, cell growth assay) PMID:37787768
- cid11: cid11delta (deletion, cell growth assay) PMID:37787768
- cid13 (cytoplasmic poly(A) polymerase Cid13): cid13delta (deletion, cell growth assay) PMID:37787768
- cid14: cid14delta (deletion, cell growth assay) PMID:37787768
- cid16: cid16delta (deletion, cell growth assay) PMID:37787768
- cip1: cip1delta (deletion, cell growth assay) PMID:25375137
- cip2: cip2delta (deletion, cell growth assay) PMID:37787768
- ckb1: ckb1delta (deletion, cell growth assay) PMID:37787768
- ckb2: ckb2delta (deletion, cell growth assay) PMID:37787768
- cki1: cki1delta (deletion, cell growth assay) PMID:37787768
- cki2: cki2delta (deletion, cell growth assay) PMID:37787768
- ckk2: ckk2delta (deletion, cell growth assay) PMID:37787768
- cld1: SPAC6G10.03cdelta (deletion, cell growth assay) PMID:37787768
- clg1: clg1delta (deletion, cell growth assay) PMID:37787768
- clr3: clr3delta (deletion, cell growth assay) PMID:37787768
- clr4: clr4delta (deletion, cell growth assay) PMID:37787768
- clr5: clr5delta (deletion, cell growth assay) PMID:37787768
- cmk1: cmk1delta (deletion, cell growth assay) PMID:15821139; cmk1delta (deletion, cell growth assay) PMID:37787768
- cmk2: cmk2delta (deletion, cell growth assay) PMID:15821139
- cmp7: cmp7delta (deletion, cell growth assay) PMID:37787768
- cnp3: cnp3delta (deletion, cell growth assay) PMID:37787768
- cnt5: cnt5delta (deletion, cell growth assay) PMID:37787768
- coa1: coa1delta (deletion, cell growth assay) PMID:37787768
- coa2: coa2delta (deletion, cell growth assay) PMID:37787768
- coa3: coa3delta (deletion, cell growth assay) PMID:37787768
- coq11: coq11delta (deletion, cell growth assay) PMID:37787768
- coq12: coq12delta (deletion, cell growth assay) PMID:37787768
- coq4: coq4delta (deletion, cell growth assay) PMID:37787768
- coq5: coq5delta (deletion, cell growth assay) PMID:37787768
- coq6: coq6delta (deletion, cell growth assay) PMID:37787768
- coq7: coq7delta (deletion, cell growth assay) PMID:37787768
- coq8: coq8delta (deletion, cell growth assay) PMID:37787768
- coq9: coq9delta (deletion, cell growth assay) PMID:37787768
- cor1: cor1delta (deletion, cell growth assay) PMID:37787768
- cox16: cox16delta (deletion, cell growth assay) PMID:37787768
- cox17: cox17delta (deletion, cell growth assay) PMID:37787768
- cox19: cox19delta (deletion, cell growth assay) PMID:37787768
- cox4: cox4delta (deletion, cell growth assay) PMID:37787768
- cox9: cox9delta (deletion, cell growth assay) PMID:25552606; cox9delta (deletion, cell growth assay) PMID:37787768
- coy1: coy1delta (deletion, cell growth assay) PMID:37787768
- cpp1: cpp1delta (deletion, cell growth assay) PMID:37787768
- crn1: crn1delta (deletion, cell growth assay) PMID:37787768
- crr1: crr1delta (deletion, cell growth assay) PMID:37787768
- csi1: csi1delta (deletion, cell growth assay) PMID:37787768
- csk1: csk1delta (deletion, cell growth assay) PMID:15821139
- csm1: csm1delta (deletion, cell growth assay) PMID:37787768
- csn2: csn2delta (deletion, cell growth assay) PMID:37787768
- csn4: csn4delta (deletion, cell growth assay) PMID:37787768
- csn5 (COP9/signalosome complex protease subunit Csn5): csn5delta (deletion, cell growth assay) PMID:37787768
- csr102: csr102delta (deletion, cell growth assay) PMID:37787768
- css1: css1delta (deletion, cell growth assay) PMID:37787768
- csx1: csx1delta (deletion, cell growth assay) PMID:37787768
- ctf8: ctf8delta (deletion, cell growth assay) PMID:37787768
- cti6: cti6delta (deletion, cell growth assay) PMID:37787768
- ctl1: ctl1delta (deletion, cell growth assay) PMID:37787768
- ctp1: ctp1delta (deletion, cell growth assay) PMID:37787768
- ctr1: ctr1delta (deletion, cell growth assay) PMID:37787768
- ctr4: ctr4delta (deletion, cell growth assay) PMID:37787768
- ctr6: ctr6delta (deletion, cell growth assay) PMID:37787768
- ctu2: ctu2delta (deletion, cell growth assay) PMID:37787768
- cue1: cue1delta (deletion, cell growth assay) PMID:37787768
- cuf1: cuf1delta (deletion, cell growth assay) PMID:37787768
- cul4: cul4delta (deletion, cell growth assay) PMID:37787768
- cum1: cum1delta (deletion, cell growth assay) PMID:37787768
- cwf12: cwf12delta (deletion, cell growth assay) PMID:37787768
- cwf14: cwf14delta (deletion, cell growth assay) PMID:37787768
- cwf19: cwf19delta (deletion, cell growth assay) PMID:37787768
- cwf21: cwf21delta (deletion, cell growth assay) PMID:37787768
- cwf29: cwf29delta (deletion, cell growth assay) PMID:37787768
- cxr1: cxr1delta (deletion, cell growth assay) PMID:37787768
- cyb502: cyb502delta (deletion, cell growth assay) PMID:37787768
- cyc1 (cytochrome c): cyc1delta (deletion, cell growth assay) PMID:37787768
- cyk3: cyk3delta (deletion, cell growth assay) PMID:37787768
- cyp4: cyp4delta (deletion, cell growth assay) PMID:37787768
- cyp9: cyp9delta (deletion, cell growth assay) PMID:37787768
- cyr1: cyr1delta (deletion, cell growth assay) PMID:25552606; cyr1delta (deletion, cell growth assay) PMID:37787768
- cys11: cys11delta (deletion, cell growth assay) PMID:37787768
- cys2: cys2delta (deletion, cell growth assay) PMID:37787768
- dad1: dad1delta (deletion, cell growth assay) PMID:37787768
- dad2: dad2delta (deletion, cell growth assay) PMID:37787768
- dad3: dad3delta (deletion, cell growth assay) PMID:37787768
- dal1: dal1delta (deletion, cell growth assay) PMID:37787768
- dbl2: dbl2delta (deletion, cell growth assay) PMID:37787768
- dbl6: dbl6delta (deletion, cell growth assay) PMID:37787768
- dbp7: dbp7delta (deletion, cell growth assay) PMID:37787768
- dbr1: dbr1delta (deletion, cell growth assay) PMID:37787768
- dcc1: dcc1delta (deletion, cell growth assay) PMID:37787768
- dcd1: dcd1delta (deletion, cell growth assay) PMID:37787768
- dcr1: dcr1delta (deletion, cell growth assay) PMID:37787768
- deg1 (tRNA-pseudouridine synthase): deg1delta (deletion, cell growth assay) PMID:37787768
- dep1: dep1delta (deletion, cell growth assay) PMID:37787768
- dfg501: dfg501delta (deletion, cell growth assay) PMID:37787768
- dhm1: dhm1delta (deletion, cell growth assay) PMID:37787768
- dhm2: dhm2delta (deletion, cell growth assay) PMID:37787768
- dhx29: dhx29delta (deletion, cell growth assay) PMID:37787768
- did2: did2delta (deletion, cell growth assay) PMID:37787768
- did4: did4delta (deletion, cell growth assay) PMID:37787768
- din1: din1delta (deletion, cell growth assay) PMID:37787768
- dip1: dip1delta (deletion, cell growth assay) PMID:37787768
- dis32: dis32delta (deletion, cell growth assay) PMID:37787768
- dlc1: dlc1delta (deletion, cell growth assay) PMID:37787768
- dlc2: dlc2delta (deletion, cell growth assay) PMID:37787768
- dml1: dml1delta (deletion, cell growth assay) PMID:37787768
- dnm1 (dynamin-related GTPase Dnm1): dnm1delta (deletion, cell growth assay) PMID:37787768
- dnt1: dnt1delta (deletion, cell growth assay) PMID:37787768
- doa10: doa10delta (deletion, cell growth assay) PMID:37787768
- dop1: dop1delta (deletion, cell growth assay) PMID:37787768
- dph2: dph2delta (deletion, cell growth assay) PMID:37787768
- dph4: dph4delta (deletion, cell growth assay) PMID:37787768
- dsk1: dsk1delta (deletion, cell growth assay) PMID:15821139; dsk1delta (deletion, cell growth assay) PMID:37787768
- dss1: dss1delta (deletion, cell growth assay) PMID:37787768
- duc1: duc1delta (deletion, cell growth assay) PMID:37787768
- duo1: duo1delta (deletion, cell growth assay) PMID:37787768
- eaf1 (RNA polymerase II transcription elongation factor Eaf1): eaf1delta (deletion, cell growth assay) PMID:37787768
- eaf6: eaf6delta (deletion, cell growth assay) PMID:37787768
- eaf7: eaf7delta (deletion, cell growth assay) PMID:37787768
- ebp1: ebp1delta (deletion, cell growth assay) PMID:37787768
- eca39: eca39delta (deletion, cell growth assay) PMID:37787768
- ecl3: ecl3delta (deletion, cell growth assay) PMID:37787768
- ecm33: ecm33delta (deletion, cell growth assay) PMID:37787768
- efc25: efc25delta (deletion, cell growth assay) PMID:37787768
- efr3: efr3delta (deletion, cell growth assay) PMID:37787768
- eif21: eif21delta (deletion, cell growth assay) PMID:37787768
- eki1: eki1delta (deletion, cell growth assay) PMID:37787768
- elc1: elc1delta (deletion, cell growth assay) PMID:37787768
- elg1: elg1delta (deletion, cell growth assay) PMID:37787768
- ell1: ell1delta (deletion, cell growth assay) PMID:37787768
- elp2: elp2delta (deletion, cell growth assay) PMID:37787768
- elp3: elp3delta (deletion, cell growth assay) PMID:37787768
- elp4: elp4delta (deletion, cell growth assay) PMID:37787768
- elp5: elp5delta (deletion, cell growth assay) PMID:37787768
- emc1 (protein Emc1): emc1delta (deletion, cell growth assay) PMID:37787768
- emc6: emc6delta (deletion, cell growth assay) PMID:37787768
- eme1: eme1delta (deletion, cell growth assay) PMID:37787768
- emp70 (EMP70 family endosomal transport protein Emp70): emp70delta (deletion, cell growth assay) PMID:37787768
- emr1: emr1delta (deletion, cell growth assay) PMID:37787768
- eng1: eng1delta (deletion, cell growth assay) PMID:37787768
- eng2 (endo-1,3(4)-beta-glucanase): eng2delta (deletion, cell growth assay) PMID:37787768
- eno101: eno101delta (deletion, cell growth assay) PMID:37787768
- ent3: ent3delta (deletion, cell growth assay) PMID:37787768
- ept1 (CDP-alcohol phosphatidyltransferase class-I family protein): ept1delta (deletion, cell growth assay) PMID:37787768
- erf2: erf2delta (deletion, cell growth assay) PMID:37787768
- erg2: erg2delta (deletion, cell growth assay) PMID:18310029
- erg28 (Erg28 protein): erg28delta (deletion, cell growth assay) PMID:37787768
- erg32: erg32delta (deletion, cell growth assay) PMID:37787768
- erg4: erg4delta (deletion, cell growth assay) PMID:19486165; erg4delta (deletion, cell growth assay) PMID:18310029
- erg5: erg5delta (deletion, cell growth assay) PMID:37787768; erg5delta (deletion, cell growth assay) PMID:19486165; erg5delta (deletion, cell growth assay) PMID:18310029
- erg6: erg6delta (deletion, cell growth assay) PMID:18310029
- erj5: erj5delta (deletion, cell growth assay) PMID:37787768
- erm1: erm1delta (deletion, cell growth assay) PMID:37787768
- erp2: erp2delta (deletion, cell growth assay) PMID:37787768
- erp5: erp5delta (deletion, cell growth assay) PMID:37787768
- erv14: erv14delta (deletion, cell growth assay) PMID:37787768
- erv2: erv2delta (deletion, cell growth assay) PMID:37787768
- erv29: erv29delta (deletion, cell growth assay) PMID:37787768
- erv41: erv41delta (deletion, cell growth assay) PMID:37787768
- erv46 (COPII-coated vesicle-associated protein Erv46): erv46delta (deletion, cell growth assay) PMID:37787768
- est1: est1delta (deletion, cell growth assay) PMID:37787768
- exg1: exg1delta (deletion, cell growth assay) PMID:37787768
- exo70: exo70delta (deletion, cell growth assay) PMID:37787768
- fab1: fab1delta (deletion, cell growth assay) PMID:37787768
- fap1: fap1delta (deletion, cell growth assay) PMID:37787768
- fbh1 (DNA helicase I, ubiquitin ligase F-box adaptor Fbh1): fbh1delta (deletion, cell growth assay) PMID:37787768
- fep1: fep1delta (deletion, cell growth assay) PMID:37787768
- fex1: fex1delta (deletion, cell growth assay) PMID:37787768
- fft1: fft1delta (deletion, cell growth assay) PMID:37787768
- fft3: fft3delta (deletion, cell growth assay) PMID:37787768
- fic1 (contractile ring-membrane anchor Fic1): fic1delta (deletion, cell growth assay) PMID:37787768
- fig4: fig4delta (deletion, cell growth assay) PMID:37787768
- fim1: fim1delta (deletion, cell growth assay) PMID:37787768
- fio1: fio1delta (deletion, cell growth assay) PMID:37787768
- fma1: fma1delta (deletion, cell growth assay) PMID:37787768
- fmt1: fmt1delta (deletion, cell growth assay) PMID:37787768
- fnx2: fnx2delta (deletion, cell growth assay) PMID:37787768
- for3: for3delta (deletion, cell growth assay) PMID:37787768
- fsf1: fsf1delta (deletion, cell growth assay) PMID:37787768
- fsh2: fsh2delta (deletion, cell growth assay) PMID:37787768
- fta6: fta6delta (deletion, cell growth assay) PMID:37787768
- gaf1 (DNA-binding transcription factor, nutrient sensing, zf-GATA-type Gaf1): gaf1delta (deletion, cell growth assay) PMID:37787768
- gal1: gal1delta (deletion, cell growth assay) PMID:37787768
- gap1: gap1delta (deletion, cell growth assay) PMID:37787768
- gar2: gar2delta (deletion, cell growth assay) PMID:37787768
- gbs1: gbs1delta (deletion, cell growth assay) PMID:37787768
- gcn5: gcn5delta (deletion, cell growth assay) PMID:37787768
- gcs1: gcs1delta (deletion, cell growth assay) PMID:37787768
- gcv1: gcv1delta (deletion, cell growth assay) PMID:37787768
- gga22: gga22delta (deletion, cell growth assay) PMID:37787768
- ght4: ght4delta (deletion, cell growth assay) PMID:37787768
- ght5: ght5delta (deletion, cell growth assay) PMID:37787768
- ght8: ght8delta (deletion, cell growth assay) PMID:37787768
- gid10: gid10delta (deletion, cell growth assay) PMID:37787768
- gid2: gid2delta (deletion, cell growth assay) PMID:37787768
- gid7 (WD repeat-containing protein): gid7delta (deletion, cell growth assay) PMID:37787768
- gid8: gid8delta (deletion, cell growth assay) PMID:37787768
- gih35: gih35delta (deletion, cell growth assay) PMID:37787768
- git1: git1delta (deletion, cell growth assay) PMID:37787768
- git11: git11delta (deletion, cell growth assay) PMID:37787768
- git3: git3delta (deletion, cell growth assay) PMID:37787768
- git5: git5delta (deletion, cell growth assay) PMID:37787768
- gld1 (glycerol dehydrogenase Gld1): gld1delta (deletion, cell growth assay) PMID:37787768
- glm1: glm1delta (deletion, cell growth assay) PMID:37787768
- glo1: glo1delta (deletion, cell growth assay) PMID:37787768
- gma12: gma12delta (deletion, cell growth assay) PMID:37787768
- gmh2: gmh2delta (deletion, cell growth assay) PMID:37787768
- gmh5: gmh5delta (deletion, cell growth assay) PMID:37787768
- gmh6: gmh6delta (deletion, cell growth assay) PMID:37787768
- gms1: gms1delta (deletion, cell growth assay) PMID:37787768
- gon7: gon7delta (deletion, cell growth assay) PMID:37787768
- gor2: gor2delta (deletion, cell growth assay) PMID:37787768
- gos1: gos1delta (deletion, cell growth assay) PMID:37787768
- gpa2: gpa2delta (deletion, cell growth assay) PMID:37787768
- gpd1: gpd1delta (deletion, cell growth assay) PMID:37787768
- gpd2: gpd2delta (deletion, cell growth assay) PMID:37787768
- gpi7: gpi7delta (deletion, cell growth assay) PMID:37787768
- gpl1: gpl1delta (deletion, cell growth assay) PMID:37787768
- gpp74 (VPS74p family protein): gpp74delta (deletion, cell growth assay) PMID:37787768
- gpt1: gpt1delta (deletion, cell growth assay) PMID:37787768
- grn1: grn1delta (deletion, cell growth assay) PMID:37787768
- gsa1: gsa1delta (deletion, cell growth assay) PMID:37787768
- gsk31: gsk31delta (deletion, cell growth assay) PMID:15821139; gsk31delta (deletion, cell growth assay) PMID:37787768
- gst3: gst3delta (deletion, cell growth assay) PMID:37787768
- gto1: gto1delta (deletion, cell growth assay) PMID:37787768
- gyp10: gyp10delta (deletion, cell growth assay) PMID:37787768
- gyp2: gyp2delta (deletion, cell growth assay) PMID:37787768
- gyp3: gyp3delta (deletion, cell growth assay) PMID:37787768
- hal3: hal3delta (deletion, cell growth assay) PMID:37787768
- hal4: hal4delta (deletion, cell growth assay) PMID:15821139; hal4delta (deletion, cell growth assay) PMID:37787768
- hem14: hem14delta (deletion, cell growth assay) PMID:37787768
- hhp1: hhp1delta (deletion, cell growth assay) PMID:25552606; hhp1delta (deletion, cell growth assay) PMID:37787768
- hhp2: hhp2delta (deletion, cell growth assay) PMID:37787768
- hht2: hht2delta (deletion, cell growth assay) PMID:37787768
- hhy1: hhy1delta (deletion, cell growth assay) PMID:37787768
- hip3: hip3delta (deletion, cell growth assay) PMID:37787768
- hip4: hip4delta (deletion, cell growth assay) PMID:37787768
- his1: his1delta (deletion, cell growth assay) PMID:37787768
- his2: his2delta (deletion, cell growth assay) PMID:37787768
- his3: his3delta (deletion, cell growth assay) PMID:37787768
- his5: his5delta (deletion, cell growth assay) PMID:37787768
- his6: his6delta (deletion, cell growth assay) PMID:37787768
- his7: his7delta (deletion, cell growth assay) PMID:37787768
- hit1: hit1delta (deletion, cell growth assay) PMID:37787768
- hob3: hob3delta (deletion, cell growth assay) PMID:37787768
- hom6 (homoserine dehydrogenase): hom6delta (deletion, cell growth assay) PMID:37787768
- hop1: hop1delta (deletion, cell growth assay) PMID:37787768
- hos2: hos2delta (deletion, cell growth assay) PMID:37787768
- hpz2: hpz2delta (deletion, cell growth assay) PMID:37787768
- hrd302: hrd302delta (deletion, cell growth assay) PMID:37787768
- hrp3: hrp3delta (deletion, cell growth assay) PMID:37787768
- hrr1: hrr1delta (deletion, cell growth assay) PMID:37787768
- hsp3101: hsp3101delta (deletion, cell growth assay) PMID:37787768
- hsr1: hsr1delta (deletion, cell growth assay) PMID:37787768
- hst4: hst4delta (deletion, cell growth assay) PMID:25552606
- hta1: hta1delta (deletion, cell growth assay) PMID:37787768
- hul5: hul5delta (deletion, cell growth assay) PMID:37787768
- hus1: hus1delta (deletion, cell growth assay) PMID:37787768
- hus5: hus5delta (deletion, cell growth assay) PMID:37787768
- idh1: idh1delta (deletion, cell growth assay) PMID:37787768
- ies2: ies2delta (deletion, cell growth assay) PMID:37787768
- ies4: ies4delta (deletion, cell growth assay) PMID:37787768
- ies6: ies6delta (deletion, cell growth assay) PMID:37787768
- ifh1: crf1delta (deletion, cell growth assay) PMID:37787768
- ilv1: ilv1delta (deletion, cell growth assay) PMID:37787768
- ilv3: ilv3delta (deletion, cell growth assay) PMID:37787768
- ilv5: ilv5delta (deletion, cell growth assay) PMID:37787768
- imp1: imp1delta (deletion, cell growth assay) PMID:37787768
- imp2: imp2delta (deletion, cell growth assay) PMID:37787768
- imt3: imt3delta (deletion, cell growth assay) PMID:37787768
- inh1: inh1delta (deletion, cell growth assay) PMID:37787768
- int6: int6delta (deletion, cell growth assay) PMID:37787768
- ipk1: ipk1delta (deletion, cell growth assay) PMID:37787768
- irc6: irc6delta (deletion, cell growth assay) PMID:37787768
- irs4: irs4delta (deletion, cell growth assay) PMID:37787768
- isu1: isu1delta (deletion, cell growth assay) PMID:37787768
- itt1: itt1delta (deletion, cell growth assay) PMID:37787768
- ivn1: ivn1delta (deletion, cell growth assay) PMID:37787768
- iws1: iws1delta (deletion, cell growth assay) PMID:21844224
- izh2 (hemolysin-III family protein): izh2delta (deletion, cell growth assay) PMID:37787768
- jac1 (DNAJ domain-containing protein Jac1): jac1delta (deletion, cell growth assay) PMID:37787768
- kap111: kap111delta (deletion, cell growth assay) PMID:37787768
- kex1: kex1delta (deletion, cell growth assay) PMID:37787768
- kgd2 (dihydrolipoyllysine-residue succinyltransferase): kgd2delta (deletion, cell growth assay) PMID:37787768
